Organism: Mus musculus
Source: SMPDB, Enrichment Map gene sets
Note: members projected from human orthologs

Genes (1):
- Egfr (epidermal growth factor receptor)

Pathway: Cetuximab Action Pathway
Identifier: SMP0000474
